Gene set: cardiomyoblast
Species: Homo sapiens
Database: Harmonizome dataset TISSUES Text-mining Tissue Protein Expression Evidence Scores
Set type: tissue
Association: protein-tissue associations from automated text-mining of biomedical literature
Measurement: association by text-mining

Genes (123):
- CASP3 (caspase 3)
- FHOD3 (formin homology 2 domain containing 3)
- WDR26 (WD repeat domain 26)
- AKT1 (AKT serine/threonine kinase 1)
- IGF2R (insulin like growth factor 2 receptor)
- NKX2-5 (NK2 homeobox 5)
- ZC3H12A (zinc finger CCCH-type containing 12A)
- M6PR (mannose-6-phosphate receptor, cation dependent)
- ARHGDIB (Rho GDP dissociation inhibitor beta)
- TUFM (Tu translation elongation factor, mitochondrial)
- CAV3 (caveolin 3)
- GATA4 (GATA binding protein 4)
- BAX (BCL2 associated X, apoptosis regulator)
- GNAQ (G protein subunit alpha q)
- CASP9 (caspase 9)
- RHOB (ras homolog family member B)
- SIRT4 (sirtuin 4)
- TACC2 (transforming acidic coiled-coil containing protein 2)
- NPPA (natriuretic peptide A)
- ACTC1 (actin alpha cardiac muscle 1)
- GSK3B (glycogen synthase kinase 3 beta)
- TFB2M (transcription factor B2, mitochondrial)
- ANXA5 (annexin A5)
- INPP4B (inositol polyphosphate-4-phosphatase type II B)
- VDAC3 (voltage dependent anion channel 3)
- MATR3 (matrin 3)
- VDAC1 (voltage dependent anion channel 1)
- KIF4A (kinesin family member 4A)
- SLC8A1 (solute carrier family 8 member A1)
- CABIN1 (calcineurin binding protein 1)
- NEBL (nebulette)
- PROKR1 (prokineticin receptor 1)
- PPIF (peptidylprolyl isomerase F)
- FGF16 (fibroblast growth factor 16)
- SCNN1D (sodium channel epithelial 1 subunit delta)
- ERN1 (endoplasmic reticulum to nucleus signaling 1)
- DIABLO (diablo IAP-binding mitochondrial protein)
- JUN (Jun proto-oncogene, AP-1 transcription factor subunit)
- ACVR1C (activin A receptor type 1C)
- BCL2L1 (BCL2 like 1)
- VEGFB (vascular endothelial growth factor B)
- BNIP3 (BCL2 interacting protein 3)
- ANLN (anillin, actin binding protein)
- VDAC2 (voltage dependent anion channel 2)
- HDAC9 (histone deacetylase 9)
- ATRN (attractin)
- FGF20 (fibroblast growth factor 20)
- WNT5B (Wnt family member 5B)
- KIF23 (kinesin family member 23)
- CASR (calcium sensing receptor)
- MEF2C (myocyte enhancer factor 2C)
- PRDX4 (peroxiredoxin 4)
- PPARD (peroxisome proliferator activated receptor delta)
- SPHK1 (sphingosine kinase 1)
- CAT (catalase)
- MYOG (myogenin)
- RAB11A (RAB11A, member RAS oncogene family)
- H2AX (H2A.X variant histone)
- BAG3 (BAG cochaperone 3)
- CASP8 (caspase 8)
- XIAP (X-linked inhibitor of apoptosis)
- KIF5B (kinesin family member 5B)
- RAC3 (Rac family small GTPase 3)
- RAC1 (Rac family small GTPase 1)
- BCAM (basal cell adhesion molecule (Lutheran blood group))
- PSIP1 (PC4 and SRSF1 interacting protein 1)
- CRYAB (crystallin alpha B)
- APAF1 (apoptotic peptidase activating factor 1)
- PTPRJ (protein tyrosine phosphatase receptor type J)
- PRC1 (protein regulator of cytokinesis 1)
- PPP1R15A (protein phosphatase 1 regulatory subunit 15A)
- TP53 (tumor protein p53)
- SPHK2 (sphingosine kinase 2)
- MEF2D (myocyte enhancer factor 2D)
- VEGFA (vascular endothelial growth factor A)
- DECR1 (2,4-dienoyl-CoA reductase 1)
- IGF1R (insulin like growth factor 1 receptor)
- MMP9 (matrix metallopeptidase 9)
- FHL2 (four and a half LIM domains 2)
- DDIT4 (DNA damage inducible transcript 4)
- POSTN (periostin)
- ROBO2 (roundabout guidance receptor 2)
- IGF2 (insulin like growth factor 2)
- CAMK2G (calcium/calmodulin dependent protein kinase II gamma)
- PARP1 (poly(ADP-ribose) polymerase 1)
- NFE2L2 (NFE2 like bZIP transcription factor 2)
- BAD (BCL2 associated agonist of cell death)
- BTG2 (BTG anti-proliferation factor 2)
- RAMP3 (receptor activity modifying protein 3)
- MMP2 (matrix metallopeptidase 2)
- HDAC5 (histone deacetylase 5)
- FOXP1 (forkhead box P1)
- MAPK8 (mitogen-activated protein kinase 8)
- NPPB (natriuretic peptide B)
- SIK1 (salt inducible kinase 1)
- DVL1 (dishevelled segment polarity protein 1)
- SRSF2 (serine and arginine rich splicing factor 2)
- MEF2A (myocyte enhancer factor 2A)
- SFRP2 (secreted frizzled related protein 2)
- RAMP2 (receptor activity modifying protein 2)
- RAMP1 (receptor activity modifying protein 1)
- ATP6AP2 (ATPase H+ transporting accessory protein 2)
- FAT1 (FAT atypical cadherin 1)
- TXNIP (thioredoxin interacting protein)
- PROK2 (prokineticin 2)
- CYBB (cytochrome b-245 beta chain)
- RGS2 (regulator of G protein signaling 2)
- SIRT3 (sirtuin 3)
- MAOA (monoamine oxidase A)
- MFN2 (mitofusin 2)
- GRK2 (G protein-coupled receptor kinase 2)
- HMOX1 (heme oxygenase 1)
- FGF21 (fibroblast growth factor 21)
- FMN1 (formin 1)
- USF2 (upstream transcription factor 2, c-fos interacting)
- VEGFC (vascular endothelial growth factor C)
- HDAC4 (histone deacetylase 4)
- EEF1A1P6 (eukaryotic translation elongation factor 1 alpha 1 pseudogene 6)
- HADHA (hydroxyacyl-CoA dehydrogenase trifunctional multienzyme complex subunit alpha)
- MAP2K4 (mitogen-activated protein kinase kinase 4)
- ADRA1A (adrenoceptor alpha 1A)
- HMGB1 (high mobility group box 1)
- NUMB (NUMB endocytic adaptor protein)
